Disease: varicocele
Species: Xenopus tropicalis
Database: Alliance of Genome Resources disease annotations
Description: A condition characterized by the dilated tortuous veins of the SPERMATIC CORD with a marked left-sided predominance. Adverse effect on male fertility occurs when varicocele leads to an increased scrotal (and testicular) temperature and reduced testicular volume.
Identifier: DOID:12337
Synonyms: scrotal varices; Varicoceles
Parent terms: is a vascular disease; is a male reproductive system disease; is a pelvic varices
Evidence codes: IEA electronic annotation

Associated genes (9):
- casp9 (caspase 9): marker via orthology, IEA based on Casp9 (Rno)
- fas (Fas cell surface death receptor): marker via orthology, IEA based on Fas (Rno)
- hif1a (hypoxia inducible factor 1 subunit alpha): marker via orthology, IEA based on Hif1a (Rno)
- hmox1 (heme oxygenase 1): marker via orthology, IEA based on HMOX1 (Hsa)
- hsp90aa1 (heat shock protein 90kDa alpha family class A member 1): marker via orthology, IEA based on Hsp90aa1 (Rno)
- hspd1 (heat shock protein family D (Hsp60) member 1): marker via orthology, IEA based on Hspd1 (Rno)
- il1b (interleukin 1 beta): marker via orthology, IEA based on Il1b (Rno)
- LOC105946938 (interleukin-1 beta-like): marker via orthology, IEA based on Il1b (Rno)
- pdcd10 (programmed cell death 10): marker via orthology, IEA based on Pdcd10 (Rno)
